hsa-miR-605
Homo sapiens, Harmonizome dataset TargetScan Predicted Conserved microRNA Targets

microRNA 605. microRNAs (miRNAs) are short (20-24 nt) non-coding RNAs that are involved in post-transcriptional regulation of gene expression in multicellular organisms by affecting both the stability and translation of mRNAs. miRNAs are transcribed by RNA polymerase II as part of capped and polyadenylated primary transcripts (pri-miRNAs) that can be either protein-coding or non-coding. The primary transcript is cleaved by the Drosha ribonuclease III enzyme to produce an approximately 70-nt stem-loop precursor miRNA (pre-miRNA), which is further cleaved by the cytoplasmic Dicer ribonuclease to generate the mature miRNA and antisense miRNA star (miRNA*) products. The mature miRNA is incorporated into a RNA-induced silencing complex (RISC), which recognizes target mRNAs through imperfect base pairing with the miRNA and most commonly results in translational inhibition or destabilization of the target mRNA. The RefSeq represents the predicted microRNA stem-loop. [provided by RefSeq, Sep 2009] (NCBI Entrez Gene Database, 693190)

Link: http://www.targetscan.org/cgi-bin/targetscan/vert_70/targetscan.cgi?mirg=hsa-miR-605
Set type: microRNA
Association: target gene-microRNA associations predicted using conserved miRNA seed sequences
Measurement: association by computational motif search

Genes (293):
COX6C, SERTAD4, FLRT2, TMED10, SLC44A1, SMIM3, VAPB, COPS2, PAFAH1B2, TBC1D8B, CCDC50, MTMR8, SLITRK2, DHX8, PPP2R2A, UBXN2A, ABL2, NSG1, CYB5D1, PALS1, ADAMTS6, SMC1A, APBB2, ZBTB41, SOX9,
NUAK1, DNAJB11, TMEM170B, PGRMC2, MANF, E2F7, ANKHD1, SRSF7, HSF5, HIVEP2, TSHZ3, ZSWIM6, MED1, TRPC1, ASB4, LEF1, CDH2, EPB41L1, SAMD12, KDM5B, QSOX2, ENOX2, PDE4A, ATP2B2, LUC7L3,
MOSPD3, UBN2, CADM1, SH2D1A, SZRD1, RPS6KA2, ZDHHC21, SPINK5, TUSC3, ANKRD44, MBTD1, PLPP6, ZNRF2, RPS6KB1, WDR26, APPBP2, F3, ABCG4, IER5, NFAT5, FLT1, GCH1, MFHAS1, DGKG, TC2N,
B4GALT3, RUNX1T1, GPATCH8, PTGES3, TMEM106C, HIPK2, RYR2, TFEC, LRRFIP1, HADHB, CCDC120, PSTPIP2, SCD, POC1A, MYT1L, INPP5B, KDM7A, CAMK2B, DCAF10, NLK, ZCCHC14, YARS1, NLN, FOXP1, TAOK1,
CIROZ, MTPN, GTPBP2, CDC27, TRAK2, COL8A2, GLYR1, ADIPOR2, BCL9, TNFAIP3, ELAVL4, SCN2B, OTP, NPAS4, NFKB1, KANK4, PLAGL1, CUX2, OLA1, CUX1, SLC16A7, RBM20, LITAF, UBE2D3, POU2F1,
ATP6V1A, ST6GALNAC6, CDC42EP3, FBXL20, NFAM1, NFE2L1, CBX5, CTDNEP1, PSD3, ELFN1, FCHSD2, CSNK1A1, NUMA1, NKD1, UTP15, ETS2, ACTN4, GPRC5B, SCRN1, PHIP, ABLIM3, CBFB, THTPA, PTCH1, FLI1,
CA5B, STRN4, ZMIZ1, DYRK2, SNRNP70, GRID1, NSD2, TRIM28, TPM4, ADD3, GOLGA2, AAK1, ZFHX3, SEPTIN7, WIPI2, NOD1, ABHD2, CLPTM1, ZEB2, FZD4, SCAMP1, NR4A1, BCL2, LRP12, CCNG1,
RNF182, TMEM132E, GRPEL2, CACYBP, PJA2, RAB14, CCNJL, EGR3, STXBP5L, EPM2AIP1, DSEL, ZNF384, RBM24, DHDDS, CSNK2A1, DPYSL2, MAFB, COPS3, ISL1, YTHDC1, TIGAR, H3-3B, LRRC8E, ZFAND3, HYCC2,
YIPF5, SPPL3, HMGN5, RTN2, CDKN2B, GLIS3, HCFC2, SERBP1, ATP6V0A2, CBL, ELK1, ANKRD12, B4GALT6, HOXC11, GSE1, POGZ, ANAPC16, OLIG3, VGLL3, TET2, HAPLN1, SEMA3A, PLEKHO2, ACOXL, RASGEF1A,
HTT, BSN, MAPKAP1, TMEM164, TCF4, TLCD5, PKIA, ZNF805, PANK1, ITPR2, GABBR2, MPRIP, KCMF1, FRAS1, SLITRK4, TNRC6B, TNFSF15, SUB1, FOXO4, ATXN1, SMAD4, MYLK3, CALU, KRAS, ARHGEF7,
ANKRD33B, DOCK3, NSUN4, ST8SIA2, BCL11B, ADARB2, RBM27, MGA, NFIB, METTL8, ELAPOR2, ACVR1C, INO80D, CALCR, TSHZ2, EBF1, PRKAB2, CREB1, NCOA1, DHTKD1, UNC119B, SLC7A6, THRB, CACNA1E, GOLGA3,
GATAD2B, CACNG2, EPHA5, SNTB2, ZNF81, BRWD1, MINAR1, IGF1R, INTS6, SH3TC2, EIF4E3, GATAD2A, DGKB, NFIA, ARHGAP26, FOXN3, ZMYM2, MCTS1
